nuclear pre-replicative complex
Homo sapiens, Harmonizome dataset COMPARTMENTS Text-mining Protein Localization Evidence Scores

A protein-DNA complex assembled at eukaryotic DNA replication origins during late mitosis and G1, allowing the origin to become competent, or 'licensed', for replication. The complex normally includes the origin recognition complex (ORC), Cdc6, Cdt1 and the MiniChromosome Maintenance (Mcm2-7) proteins. (Gene Ontology, GO_0005656)

Set type: cellular component
Association: protein-cellular component associations from automated text-mining of biomedical literature
Measurement: association by text-mining

Genes (115):
- CDC6 (cell division cycle 6)
- MCM7 (minichromosome maintenance complex component 7)
- MCM2 (minichromosome maintenance complex component 2)
- CDT1 (chromatin licensing and DNA replication factor 1)
- GMNN (geminin DNA replication inhibitor)
- CDC45 (cell division cycle 45)
- MCM6 (minichromosome maintenance complex component 6)
- MMUT (methylmalonyl-CoA mutase)
- CDC7 (cell division cycle 7)
- DBF4 (DBF4-CDC7 kinase regulatory subunit)
- MCM3 (minichromosome maintenance complex component 3)
- CDK2 (cyclin dependent kinase 2)
- MCM10 (minichromosome maintenance 10 replication initiation factor)
- MCM4 (minichromosome maintenance complex component 4)
- MCM9 (minichromosome maintenance 9 homologous recombination repair factor)
- MCM5 (minichromosome maintenance complex component 5)
- LMNB2 (lamin B2)
- ORC3 (origin recognition complex subunit 3)
- KAT7 (lysine acetyltransferase 7)
- ODC1 (ornithine decarboxylase 1)
- PCNA (proliferating cell nuclear antigen)
- LRWD1 (leucine rich repeats and WD repeat domain containing 1)
- DDB1 (damage specific DNA binding protein 1)
- FBXW7 (F-box and WD repeat domain containing 7)
- WDR83 (WD repeat domain 83)
- MCMBP (minichromosome maintenance complex binding protein)
- PPP2R3B (protein phosphatase 2 regulatory subunit B''beta)
- PRPF38A (pre-mRNA processing factor 38A)
- CDKN1A (cyclin dependent kinase inhibitor 1A)
- NOC3L (NOC3 like DNA replication regulator)
- CDK1 (cyclin dependent kinase 1)
- GCG (glucagon)
- MAX (MYC associated transcriptional regulator X)
- DCTD (dCMP deaminase)
- WDHD1 (WD repeat and HMG-box DNA binding protein 1)
- FBXO5 (F-box protein 5)
- MYC (MYC proto-oncogene, bHLH transcription factor)
- INS (insulin)
- LIG1 (DNA ligase 1)
- DTL (denticleless E3 ubiquitin protein ligase adapter)
- NIPBL (NIPBL cohesin loading factor)
- FOS (Fos proto-oncogene, AP-1 transcription factor subunit)
- NEIL2 (nei like DNA glycosylase 2)
- GINS4 (GINS complex subunit 4)
- PLK1 (polo like kinase 1)
- TOPBP1 (DNA topoisomerase II binding protein 1)
- CDK4 (cyclin dependent kinase 4)
- HPD (4-hydroxyphenylpyruvate dioxygenase)
- CALM3 (calmodulin 3)
- CALM2 (calmodulin 2)
- CALM1 (calmodulin 1)
- TEN1 (TEN1 subunit of CST complex)
- CDC25A (cell division cycle 25A)
- RECQL4 (RecQ like helicase 4)
- TP53 (tumor protein p53)
- HSPA9 (heat shock protein family A (Hsp70) member 9)
- HMGB3 (high mobility group box 3)
- CCND3 (cyclin D3)
- WAC (WW domain containing adaptor with coiled-coil)
- CHEK1 (checkpoint kinase 1)
- SMC3 (structural maintenance of chromosomes 3)
- LIG3 (DNA ligase 3)
- CUL4A (cullin 4A)
- HOXD11 (homeobox D11)
- CCND1 (cyclin D1)
- ATR (ATR checkpoint kinase)
- PTPN21 (protein tyrosine phosphatase non-receptor type 21)
- ATP1B1 (ATPase Na+/K+ transporting subunit beta 1)
- DMWD (DM1 locus, WD repeat containing)
- PRIM1 (DNA primase subunit 1)
- PTPRK (protein tyrosine phosphatase receptor type K)
- MCM8 (minichromosome maintenance 8 homologous recombination repair factor)
- CCNA2 (cyclin A2)
- HOXA13 (homeobox A13)
- GCAT (glycine C-acetyltransferase)
- LIG4 (DNA ligase 4)
- HOXD13 (homeobox D13)
- H3-7 (H3.7 histone (putative))
- RRM1 (ribonucleotide reductase catalytic subunit M1)
- DHFR (dihydrofolate reductase)
- H3-3B (H3.3 histone B)
- H3-3A (H3.3 histone A)
- ATM (ATM serine/threonine kinase)
- FGF1 (fibroblast growth factor 1)
- HOXC13 (homeobox C13)
- S100A6 (S100 calcium binding protein A6)
- NEIL1 (nei like DNA glycosylase 1)
- SIM2 (SIM bHLH transcription factor 2)
- DNAH8 (dynein axonemal heavy chain 8)
- CCNE2 (cyclin E2)
- PHC1 (polyhomeotic homolog 1)
- XRCC6 (X-ray repair cross complementing 6)
- OCM (oncomodulin)
- AR (androgen receptor)
- HUWE1 (HECT, UBA and WWE domain containing E3 ubiquitin protein ligase 1)
- CCDC88A (coiled-coil and HOOK domain protein 88A)
- OCM2 (oncomodulin 2)
- HOXB4 (homeobox B4)
- HPX (hemopexin)
- PIM1 (Pim-1 proto-oncogene, serine/threonine kinase)
- HMGA1 (high mobility group AT-hook 1)
- CDKN1B (cyclin dependent kinase inhibitor 1B)
- FEN1 (flap structure-specific endonuclease 1)
- CBX5 (chromobox 5)
- CASK (calcium/calmodulin dependent serine protein kinase)
- HLA-G (major histocompatibility complex, class I, G)
- CSN1S1 (casein alpha s1)
- TGFB1 (transforming growth factor beta 1)
- SERPING1 (serpin family G member 1)
- IL2 (interleukin 2)
- PMS1 (PMS1 homolog 1, mismatch repair system component)
- NUCLEOLIN (nucleolin multifunctional protein)
- PIAS3 (protein inhibitor of activated STAT 3)
- PDGFA (platelet derived growth factor subunit A)
- IGF1 (insulin like growth factor 1)
